Gene signatures from one study
Organism: Homo sapiens
Source: MSigDB 2026.2.Hs, chemical and genetic perturbations

6 genes: ABI3BP, C3AR1, CLTC, GREM1, P2RY2, PFN1
These are: Genes down-regulated in MS427 cells (Wilms tumor with normal WT1) after treatment with 10 microM tretinoin (ATRA) for 24 h. Source: Table 1: Fold change in MS427 < 0.
Set name: ZIRN_TRETINOIN_RESPONSE_DN

20 genes: AKAP12, CCL2, CCN2, DHRS3, IQCK, LAMA4, NID2, PLAAT4, PLAUR, PLGLB1, PLK2, RARB, RARG, SLC38A2, SLCO2A1, TAL1, THSD4, TINCR, VGLL3, VMP1
These are: Genes up-regulated in MS427 cells (Wilms tumor with normal WT1) after treatment with 10 microM tretinoin (ATRA) for 24 h. Source: Table 1: Fold change in MS427 > 0.
Set name: ZIRN_TRETINOIN_RESPONSE_UP

6 genes: ECE1, SCAF11, KRABD4, AQP1, TLR5, TYSND1
These are: Genes down-regulated in MZ128 cells (Wilms tumor with mutated WT1) after treatment with 10 microM tretinoin (ATRA) for 24 h. Source: Table 1: Fold change in MZ128 < 0.
Set name: ZIRN_TRETINOIN_RESPONSE_WT1_DN

23 genes: AKAP12, CAPN7, CLDN11, COTL1, DHRS3, DLC1, ETV1, GDE1, IGFBP3, IGFBP6, ITGA1, KANSL3, KIT, LRRC32, NAV2, PDGFRA, PLAUR, RARB, RARRES1, SMAD3, SNX8, TAL1, ZNF133
These are: Genes up-regulated in MZ128 cells (Wilms tumor with mutated WT1) after treatment with 10 microM tretinoin (ATRA) for 24 h. Source: Table 1: Fold change in MZ128 > 0.
Set name: ZIRN_TRETINOIN_RESPONSE_WT1_UP

Publication: Zirn B et al., PMID 15897880
Abstract: Wilms tumor is one of the most frequent neoplasias in children. Our previous microarray screening in a large series of Wilms tumors revealed several candidate genes that are deregulated in advanced tumors and are part of the retinoic acid signaling pathway. To investigate whether retinoic acid could be employed as a novel therapeutic agent in these tumors, we treated cultured Wilms tumor cells with different concentrations of all-trans retinoic acid (ATRA) and assessed gene expression changes by real-time RT-PCR as well as microarray analysis. Several genes like RARRES1, RARRES3, CTGF, CKS2, CCNA2, IGFBP3, UBE2C, CCL2 or ITM2B that were previously found to be deregulated in advanced tumors exhibited opposite expression changes after ATRA treatment. In addition to enhanced retinoid signaling, the transforming growth factor-beta (TGFbeta) pathway was strongly activated by ATRA treatment of Wilms tumor cells. Both the retinoic acid and the TGFbeta pathway mediate inhibition of cell growth. These findings represent the first molecular evidence of a potential benefit from ATRA treatment in Wilms tumors.
